# PDS5B

Organism: Homo sapiens
Source: Enrichr library BioPlex 2017
Set type: proteins that physically interact with the named protein or belong to its complex
Resource: http://bioplex.hms.harvard.edu/

Genes (19):
- ANK1 (ankyrin 1)
- APLNR (apelin receptor)
- BSG (basigin (Ok blood group))
- CD70 (CD70 molecule)
- CHRM4 (cholinergic receptor muscarinic 4)
- FAM234B (family with sequence similarity 234 member B)
- GYPB (glycophorin B (MNS blood group))
- HTR2C (5-hydroxytryptamine receptor 2C)
- LPAR4 (lysophosphatidic acid receptor 4)
- LYPD3 (LY6/PLAUR domain containing 3)
- MAS1 (MAS1 proto-oncogene, G protein-coupled receptor)
- P2RX5 (purinergic receptor P2X 5)
- RAD21 (RAD21 cohesin complex component)
- SCN2B (sodium voltage-gated channel beta subunit 2)
- SCN3B (sodium voltage-gated channel beta subunit 3)
- SEPTIN12 (septin 12)
- SLC15A1 (solute carrier family 15 member 1)
- SLC30A4 (solute carrier family 30 member 4)
- VIPR2 (vasoactive intestinal peptide receptor 2)
